Structure: medial septal nucleus
Species: Mus musculus
Database: Alliance of Genome Resources curated wild-type expression
Identifier: EMAPA:35553
Parent terms: is a brain nucleus; is a septal nucleus; part of medial septal complex
Aspect: anatomical structure

Genes expressed here (14):
- Ahi1 (Abelson helper integration site 1): (TS28, immunohistochemistry) PMID:18785627
- Amhr2 (anti-Mullerian hormone type 2 receptor): (TS28, immunohistochemistry) PMID:26753790
- Bsg (basigin): (TS28, RNA in situ) PMID:9572580
- Cbln2 (cerebellin 2 precursor protein): (TS28, RNA in situ) PMID:16930405
- Cygb (cytoglobin): (TS28, RNA in situ) PMID:16899760
- Dmrtb1 (DMRT-like family B with proline-rich C-terminal, 1): (TS28, RNA in situ) PMID:41630050
- Flt3 (FMS-like tyrosine kinase 3): (TS28, RNA in situ) PMID:7917833
- Gnrh1 (gonadotropin releasing hormone 1): (TS28, immunohistochemistry) PMID:26753790
- Gpr155 (G protein-coupled receptor 155): (TS28, RNA in situ) PMID:20537985
- Gpr26 (G protein-coupled receptor 26): (TS28, RNA in situ) PMID:17363172
- Hspb8 (heat shock protein family B (small) member 8): (TS28, RNA in situ) PMID:22213583
- Lingo1 (leucine rich repeat and Ig domain containing 1): (TS28, immunohistochemistry) PMID:18186492
- Msi2 (musashi RNA-binding protein 2): (TS28, immunohistochemistry) PMID:11588182
- Slc17a5 (solute carrier family 17 (anion/sugar transporter), member 5): (TS28, immunohistochemistry) PMID:16023578
